# inner ear receptor cell stereocilium organization

Organism: Macaca mulatta
Source: Gene Ontology annotations
Aspect: biological process
Evidence codes: IBA biological aspect of ancestor; IEA electronic annotation

A process that is carried out at the cellular level which results in the assembly, arrangement of constituent parts, or disassembly of a stereocilium. A stereocilium is an actin-based protrusion from the apical surface of inner ear receptor cells.

Genes annotated directly (5):
- TSKU (tsukushi, small leucine rich proteoglycan): involved in, IEA
- IFT88 (intraflagellar transport 88): involved in, IBA
- GRXCR1 (glutaredoxin and cysteine rich domain containing 1): involved in, IBA; IEA
- WHRN (whirlin): involved in, IEA
- USH1C (USH1 protein network component harmonin): involved in, IBA

Further genes annotated to more specific terms (5):
MYO3B, SOD1, CLRN2, PLS1, TPRN

Identifier: GO:0060122
Synonyms: inner ear hair cell receptor stereocilium organization; inner ear receptor stereocilium organisation
Parent terms: is a neuron projection development; part of inner ear receptor cell development
Child terms with annotated genes: auditory receptor cell stereocilium organization (6); vestibular receptor cell stereocilium organization (1); stereocilium maintenance (1)
